# MED11

Organism: Homo sapiens
Source: Enrichr library huMAP
Set type: proteins that physically interact with the named protein or belong to its complex
Resource: http://proteincomplexes.org/

Genes (22):
- CDK8 (cyclin dependent kinase 8)
- MED10 (mediator complex subunit 10)
- MED12 (mediator complex subunit 12)
- MED13 (mediator complex subunit 13)
- MED13L (mediator complex subunit 13L)
- MED14 (mediator complex subunit 14)
- MED15 (mediator complex subunit 15)
- MED16 (mediator complex subunit 16)
- MED17 (mediator complex subunit 17)
- MED18 (mediator complex subunit 18)
- MED19 (mediator complex subunit 19)
- MED20 (mediator complex subunit 20)
- MED22 (mediator complex subunit 22)
- MED23 (mediator complex subunit 23)
- MED24 (mediator complex subunit 24)
- MED27 (mediator complex subunit 27)
- MED29 (mediator complex subunit 29)
- MED31 (mediator complex subunit 31)
- MED4 (mediator complex subunit 4)
- MED6 (mediator complex subunit 6)
- MED7 (mediator complex subunit 7)
- MED9 (mediator complex subunit 9)
